# ZBTB34 (zinc finger and BTB domain containing 34)

Organism: Homo sapiens
Source: DoRothEA, low-confidence levels D and E
Confidence scale: A (highest, curated) to E (lowest, predicted from motifs or co-expression)

Confidence E, positive mode of regulation (247):
ABCC2, ABCD4, ABTB1, ACIN1, ACVR2B, AGO3, AGO4, AMMECR1L, ANKFY1, ANKRD44, ANKRD49, AP2A2, APAF1, ARAP1, ARHGEF2, ARID3A, ATG12, ATXN1, ATXN2, AVIL, AVL9, BICD2, BROX, BUB3, C18orf32,
C2orf68, C6orf62, C8orf76, CARD8, CBL, CC2D1B, CCDC93, CCNT2, CDK13, CELF1, CFLAR, CHML, CIPC, CLK4, CMTM6, CMTR2, CNEP1R1, CPSF6, CREB1, CREBRF, CRLF3, CRYGS, CTDSP2, CXorf38, CYB561D1,
DCAF4L1, DCP2, DDI2, DIP2A, DNAAF9, EED, ELF2, ELK4, ENTPD1, EPG5, EXOC8, FAM53C, FBXL20, FBXO33, FBXO48, FHIP2A, FMNL2, FUT4, GABRR2, GAN, GCNA, GNRH1, GPATCH2L, GXYLT1, HAUS3,
HELZ, HIC2, HINFP, HMBOX1, HYCC2, IKZF5, IL6R, JRKL, KBTBD2, KCTD6, KHNYN, KIN, KLF3, KLHL28, KLHL36, KLHL9, LCOR, LRCH3, LRRC57, MACIR, MADD, MAFG, MAPK14, MARCHF7, MAVS,
MAX, MBD1, MED17, MED28, MEX3B, MEX3C, MGA, MIER3, MITD1, MOSMO, MSL1, MSL2, MTMR3, NABP1, NAPB, NHLRC2, NIPA1, NRBF2, NSD3, NUFIP2, NUMB, NUP50, NXF1, OTUD1, OTUD3,
OTUD4, OTULIN, OXSR1, PANK2, PAPOLG, PARD6B, PDP1, PHAF1, PIK3CD, PLEKHA8, POGK, PPM1D, PRDM2, PRP4K, PRPF38B, PRR14L, PTAR1, PURB, PVRIG, RAP2A, RASA2, RBM4, RBM48, RBMS1, RC3H1,
RC3H2, RCOR1, RESF1, REST, RETREG3, RGP1, RMND5A, RNF111, RNF146, RNF213, RSBN1, RUBCN, SBNO1, SETD5, SF3B1, SFT2D2, SH3BP5L, SLC12A6, SLC35D1, SLC36A1, SMC6, SMCR8, SMIM13, SNRNP48, SNX27,
SP1, SPOPL, SRGAP2, SSH2, STAT6, STK35, STX7, STXBP3, SWT1, TAF5, TBC1D12, TBC1D20, TBC1D2B, TCP11L2, TDG, TENT4A, TET2, TFEC, TIAL1, TLR6, TMEM170A, TNRC6B, TOR1AIP2, TP53INP1, TRAF6,
TRIM25, TRIM52, TRIM59, TRNT1, TRPM7, TSLIG2, TTC9C, UBN2, UBXN7, VCPIP1, VHL, WDR26, WDR37, YOD1, ZBTB26, ZBTB44, ZBTB5, ZC3H11A, ZCCHC8, ZCCHC9, ZDHHC7, ZKSCAN4, ZNF106, ZNF12, ZNF175,
ZNF217, ZNF225, ZNF234, ZNF24, ZNF264, ZNF281, ZNF322, ZNF397, ZNF512, ZNF550, ZNF567, ZNF621, ZNF623, ZNF746, ZNF761, ZNF765, ZNF776, ZNF8, ZNF91, ZNF92, ZSCAN29, ZSCAN9
